nhr-43 (Nuclear hormone receptor family member nhr-43)
Caenorhabditis elegans, TFLink, small- and large-scale evidence

Targets (955):
aak-2, aakg-5, aars-1, aars-2, aat-3, abcf-2, abcf-3, abf-6, acdh-13, acer-1, acin-1, acl-2, aco-2, acs-19, acs-2, adm-4, agt-2, ahsa-1, aipl-1, ajm-1, akap-1, akap-17A, akt-2, alg-5, algn-13,
algn-14, algn-6, alh-1, alh-13, alh-3, aly-2, ani-1, ant-1.1, ant-1.2, apb-1, aps-1, apy-1, aqp-10, aqp-9, arf-6, ari-1.4, arrd-19, arv-1, asb-2, asg-2, ash-2, atad-3, atf-4, atf-6, atfs-1,
atg-18, atg-9, atg9, atp-1, atp-2, atp-5, attf-2, attf-3, atx-2, bag-1, bath-36, bath-38, bath-42, bbs-9, bca-1, bir-1, bli-6, bmy-1, brc-1, btf-1, C51G7.1, cacn-1, calu-2, cap-2, cav-2,
cbp-1, ccar-1, ccch-1, ccch-3, ccdc-47, cct-1, cct-2, cct-7, cct-8, ccz-1, cdc-14, cdc-48.1, cdc-6, cdc-73, cdk-5, cdk-7, cdk-9, cdo-1, cebp-1, cec-1, cec-5, ceclc-5, ced-5, ced-9, cee-1,
ceh-20, ceh-38, cel-1, cept-2, cest-24, cest-5.1, cgh-1, chaf-1, chch-3, chmp-7, chst-1, cJTB-like, clec-53, clh-5, clpp-1, cls-2, clsp-1, clu-1, cnk-1, cnp-3, cnt-1, coa-3, cogc-2, col-185, col-2,
col-38, col-65, col-71, col-72, copz-1, coq-5, cox-10, cox-14, cox-4, cox-5A, cox-5B, cox-6A, cox-6B, cpf-2, cpg-3, cpn-3, cpsf-1, cpt-2, cpz-2, crh-1, crh-2, crt-1, csb-1, ctf-4, cul-4,
cup-14, cup-2, cutl-23, cwc-15, cyc-1, cyc-2.1, cyn-1, cyn-10, cyn-3, cyn-4, cyn-7, cyp-29A4, cyp-43A1, cysl-2, czw-1, dad-1, daf-10, dagl-2, dbt-1, dct-7, dct-8, ddp-1, ddx-15, dhhc-4, dhhc-7,
dhhc-9, dhp-1, dhs-1, dhs-25, dhs-28, din-1, dlc-1, dld-1, dli-1, dlst-1, dna-2, dnj-12, dnj-13, dnj-14, dnj-19, dnj-22, dnj-28, dnj-9, dnsn-1, dpm-3, dpy-10, dpy-23, dpyd-1, drd-1, drr-2,
dsh-2, duo-3, dvc-1, dyn-1, eaf-1, ears-2, eas-1, ech-5, ech-6, edc-4, eea-1, eef-1A.1, eef-1B.1, eef-1G, eef-2, eel-1, efl-1, egas-1, egl-30, ehs-1, eif-2Bbeta, eif-3.B, eif-3.C, eif-3.E, ekl-1,
ekl-4, ekl-6, elb-1, elpc-2, emb-1, enpl-1, ent-6, eor-2, epc-1, epg-6, epg-7, epg-8, epg-9, epn-1, erfa-3, erh-1, eri-5, erm-1, exoc-7, exos-4.1, exos-8, exos-9, fahd-1, fan-1, farl-11,
fat-3, fau-1, fbxa-90, fbxb-58, fbxb-85, fbxb-96, fbxc-44, fcd-2, fce-2, fib-1, fipr-17, fkb-6, fkh-7, fmo-2, fmo-5, frg-1, ftn-1, ftt-2, fubl-2, fum-1, fust-1, gcc-1, gcn-1, gcy-33, gei-6,
gex-3, gfi-3, gfm-1, git-1, glit-1, gln-3, glo-4, glr-6, gly-5, gly-6, gly-9, gmps-1, gna-1, gob-1, got-1.2, gpa-1, gpap-1, gpcp-2, gpdh-1, grp-1, gss-1, gst-12, gst-20, gst-27, gst-42,
gtbp-1, gtsf-1, gut-2, hach-1, haf-3, haf-6, har-1, hat-1, hcp-6, hda-11, hda-6, hex-3, hgo-1, him-17, hira-1, his-1, his-2, his-24, his-3, his-4, hlh-30, hmgr-1, hmgs-1, hpo-9, hpr-17,
hpr-9, hrpa-1, hrpf-2, hrpl-1, hrpr-1, hrpu-1, hrpu-2, hsp-1, hsp-110, hsp-3, hsp-60, hsp-90, hsr-9, hst-2, htz-1, hxk-2, hxk-3, hyls-1, icd-1, icd-2, idhg-1, ifbp-1, ife-2, ifet-1, iff-2,
ify-1, ile-2, ima-1, ima-2, imp-2, impt-1, ins-39, ins-4, ints-2, ints-4, ints-8, inx-12, inx-13, jhdm-1, jmjc-1, jmjd-4, jtr-1, jun-1, kbp-4, kel-3, kgb-1, klc-1, kle-2, klf-1, klp-18,
klp-19, knl-3, krr-1, kvs-3, kynu-1, larp-1, larp-5, lcmt-1, ldp-1, lem-2, let-630, let-70, let-721, lev-9, lgg-1, lgg-2, lig-4, lim-8, lin-14, lin-23, lin-28, lin-35, lin-36, lin-45, lin-46,
lin-49, lin-53, lin-54, lin-66, lin-7, lin-9, lmtr-3, lon-3, lpd-7, lpd-9, lpr-4, lron-10, lron-8, ltah-1.1, madf-11, madf-9, malt-1, mans-1, mans-3, mask-1, math-33, mboa-7, mcm-10, mcm-4, mcrs-1,
mcu-1, mdf-1, mdh-2, mdt-1.2, mdt-19, mdt-22, mdt-6, mec-6, mek-5, mekk-3, mel-26, mes-3, mesp-1, met-1, metl-1, mev-1, mex-1, mff-2, mib-1, mics-1, mif-3, mig-22, mig-5, misc-1, mix-1,
miz-1, mlcd-1, mog-3, mog-4, mom-1, mpdu-1, mppb-1, mpz-3, mrck-1, mre-11, mrg-1, mrpl-12, mrpl-15, mrpl-18, mrpl-23, mrpl-28, mrpl-40, mrpl-45, mrpl-47, mrpl-49, mrps-17, mrps-28, mrps-35, mrps-7, mrt-2,
mtm-3, mtss-1, mtx-1, mut-15, mys-1, nac-1, nas-10, nas-29, nasp-2, natc-1, nbet-1, ndc-80, ndk-1, nduf-2.2, nduf-9, ndx-6, nep-26, nfm-1, nfx-1, nfya-1, nhl-2, nhr-104, nhr-119, nhr-135, nhr-142,
nhr-155, nhr-237, nhr-255, nhr-256, nhr-32, nhr-34, nhr-35, nhr-43, nhr-47, nhr-48, nhr-49, nhr-57, nhr-58, nhr-68, nhr-79, nhx-3, nipi-3, nlp-31, nlp-34, nmad-1, nmat-2, nol-10, nol-56, nol-58, nola-3,
nos-3, npp-13, npp-14, npp-3, npp-6, npp-8, nra-2, nrd-1, nrde-2, nspc-17, nspe-8, nsun-1, ntl-11, ntl-2.1, nucb-1, nuo-1, nurf-1, nxf-1, nxt-1, oatr-1, oga-1, ogt-1, osgl-1, otub-2, pabp-2,
pafo-1, pah-1, pak-2, pap-1, paqr-1, par-2, pas-4, pash-1, patr-1, pbo-6, pbrm-1, pbs-1, pcf-11, pch-2, pcmd-1, pcn-1, pde-12, pdhk-2, pdi-3, pdi-6, peb-1, perm-3, pfd-1, pfd-4, pfd-5,
pfd-6, phb-2, phm-2, pig-1, piit-1, pinn-1, pix-1, pkc-3, pkg-2, pld-1, plin-1, plrg-1, pmk-2, pms-2, pmt-1, pola-1, pole-1, polh-1, ppfr-1, ppgn-1, pph-4.1, ppk-3, ppm-1.A, ppm-1.G, pptr-2,
pqn-20, pqn-70, pqn-87, prcc-1, prp-19, prp-8, prpf-4, psf-1, ptr-14, ptrn-1, puf-9, pvf-1, pygl-1, rab-11.1, rab-14, rab-18, rab-5, rab-7, rae-1, ran-3, ran-5, rbbp-5, rbc-2, rbd-1, rbg-3,
rbm-25, rbm-3.1, rbm-3.2, rbm-39, rbm-7, rde-10, rde-2, rde-4, rde-8, reps-1, rfc-4, rfip-1, rfp-1, rga-1, rheb-1, rhy-1, rict-1, rme-4, rnf-121, rnh-2, rnp-6, rol-3, rom-4, romo-1, rpa-2,
rpac-19, rpb-11, rpb-12, rpb-3, rpb-7, rpl-11.2, rpl-12, rpl-13, rpl-14, rpl-15, rpl-18A, rpl-21, rpl-22, rpl-23, rpl-23A.2, rpl-24, rpl-28, rpl-29, rpl-31, rpl-32, rpl-35, rpl-35A, rpl-36, rpl-36A, rpl-37A,
rpl-38, rpl-39, rpl-4, rpl-41.2, rpl-5, rpl-6, rpl-7, rpl-7A, rpl-9, rpn-11, rpn-3, rpn-5, rpn-9, rpoa-1, rps-10, rps-11, rps-12, rps-13, rps-14, rps-15, rps-15A, rps-17, rps-19, rps-20, rps-21,
rps-23, rps-26, rps-27A, rps-28, rps-3, rps-3A, rps-4, rpsa-1, rpt-2, rpt-6, rrsr-1, rsl-24D1, rsp-1, rsp-2, rsp-5, rsp-6, rsr-1, rtcb-1, rtfo-1, ruvb-2, san-1, sar-1, sas-4, sas-5, sax-2,
scc-1, scc-2, scd-1, sco-1, scpl-3, scyl-1, sdc-2, sdha-1, sdn-1, sdz-1, sec-12, sec-15, sec-24.1, sec-3, sec-61.B, sec-61.G, sel-10, serp-1.1, set-16, set-2, set-21, set-26, set-4, sft-4, simr-1,
sip-1, sir-2.2, ska-1, ska-3, skn-1, slc-25A37, sld-2, slrp-1, sly-1, sma-2, sma-9, smc-3, smc-5, smcl-1, smg-2, smg-8, smr-1, sms-2, sms-3, smu-1, smu-2, snf-10, snr-1, snr-3, snx-13,
snx-17, sop-3, sor-3, spas-1, spat-3, spcs-2, spcs-3, spd-1, spd-5, spe-39, spe-46, spe-48, spk-1, spl-2, spn-4, spp-13, spr-2, sptl-3, sqd-1, sqv-3, srd-44, sre-1, sre-23, srh-16, srh-17,
srh-76, srh-89, sri-5, SRP54, srpa-68, srv-7, ssb-1, sti-1, stn-2, str-176, strl-1, suca-1, suco-1, suox-1, sup-17, sup-35, supr-1, sur-2, swp-1, sws-1, swsn-1, swsn-3, swsn-6, swt-4, syf-2,
sym-4, sys-1, tads-1, taf-10, taf-11.3, taf-12, taf-7.2, tag-124, tag-280, tag-281, tag-325, tag-335, tag-340, tag-353, tag-65, tag-72, tasp-1, tba-2, tbc-14, tbg-1, tctn-1, tdo-2, teg-1, tftc-1, thoc-5,
thoc-7, tiar-1, timm-17B.1, tin-9.1, tin-9.2, tmed-10, tmem-107, tom-1, tomm-20, tomm-7, top-2, tpp-2, trap-1, trap-2, trap-3, tre-1, trm-1, trpp-9, trr-1, try-3, tsn-1, ttc-4, ttc-7, ttll-4, tufm-2,
twf-2, twk-10, twk-5, txdc-9, uba-5, ubc-12, ubc-25, ubc-3, ubc-7, ubc-9, ubh-4, ubl-5, ubq-2, ubql-1, ubr-4, ubxn-2, ubxn-3, ucr-1, ucr-2.1, ucr-2.2, ufbp-1, ufd-2, ufd-3, ufm-1, uggt-1,
uggt-2, ugt-13, ugtp-1, umps-1, unc-115, unc-14, unc-16, unc-85, urm-1, usp-14, usp-39, usp-48, utp-20, vab-10, vdac-1, vem-1, vha-1, vha-12, vha-15, vha-8, vha-9, vig-1, vnut-1, vpr-1, vps-25,
vps-32.1, vps-33.1, vps-37, vps-39, vps-4, vps-45, vps-51, vps-60, wapl-1, wdr-5.3, wht-3, wht-7, wip-1, wrb-1, wrm-1, wrt-3, wts-1, wve-1, wwp-1, xnd-1, xpa-1, zen-4, zfp-1, zfp-3, zip-1,
zip-11, zip-4, zipt-9, ztf-7, zyg-11
